ZNF679 human tf ARCHS4 coexpression
Homo sapiens, Enrichr library ARCHS4 TFs Coexp

Set type: genes whose expression correlates most with the named gene across public RNA-seq samples
Resource: http://amp.pharm.mssm.edu/archs4

Genes (299):
ABCC6P1, ABCF2, AC004813.1, AC005682.6, AC008810.1, AC009022.1, AC009060.1, AC012512.1, AC017081.1, AC017081.3, AC026248.1, AC073333.1, AC078899.3, AC109486.1, AC133551.1, AC226119.4, ACTL8, AF111168.1, AL022067.1, AL135745.1, AL136097.1, ALG1L15P, ALPG, AMD1, ARB2BP,
ARGFX, ARL4D, ATG14, ATG3, ATG5, ATP1B3P1, ATP5PBP7, AURKC, B3GNT7, BECN2, BIK, BRD7P5, BRDT, BTN1A1, BZW1P2, C12orf43, C1DP2, CCDC178, CCNA1, CCNB1, CCNE1, CCNYL1, CDK7, CDR2, CENPA,
CEP85L, CFAP58, CLP1, COX4I2, COX7B2, CPEB1, CSAG4, CTB-25J19.1, CUL2, CXorf49, CXorf49B, DBR1, DCLRE1B, DCP1A, DDI2, DDX43, DLEU7, DMRTB1, DNAJC15, DPPA2, DPPA3, DPPA3P2, DPPA5, DPRX, DUSP12,
DUSP18, DUXA, DUXB, EID3, EIF4A3, EIF4E1B, EIF5, ELOBP2, EOLA2, ESS2, EXOSC3, FAM151A, FAM162B, FAM53C, FAM90A17, FBXL12, FBXO5, FKBP6, FKBPL, FMR1NB, FOXR1, FRAT2, FUT4, GATA6, GDF9,
GGACT, GINS3, GIP, GPATCH3, GPATCH4, GTF2F2, H1-7, H1-8, HDGFL1, HHLA2, HNRNPCL1, HNRNPCL2, HNRNPCL4, HSF2BP, HYLS1, IL17B, KHDC1, KHDC1L, KHDC1P1, KHDC3L, KLF17, KLF5, KLHL11, LARP1B, LEUTX,
LYPD4, MAGEA12, MAGEA2, MAJIN, MAPRE1, MBD3L2, MBD3L3, MED26, MED6, MEIKIN, METTL21A, MFAP1, MFSD2A, MKRN4P, MKRN6P, MSRA, MT-ND1, MTCO1P42, NAA11, NAALADL2, NANOGNB, NFATC2IP, NGDN, NIP7, NOC2LP2,
NOL9, NPM2, NRBF2, NUBPL, NUFIP1, OOEP, OOSP2, OR2W6P, OR51B5, OR8G3, OR8G5, OVOL2, PABPN1L, PDCL3, PKD1L3, POLE3, POLR1G, POTEM, PRAMEF1, PRAMEF11, PRAMEF12, PRAMEF14, PRAMEF15, PRAMEF17, PRAMEF18,
PRAMEF19, PRAMEF20, PRAMEF22, PRAMEF25, PRAMEF26, PRAMEF27, PRAMEF4, PRAMEF5, PRAMEF6, PRAMEF8, PRAMEF9, PRPF38A, PRSS58, PTGR3, RBMY1A1, RBMY1J, RFPL1, RFPL2, RFPL4A, RFPL4AL1, RFPL4B, RHEBL1, RHOXF2B, RNF113A, RNF125,
RP11-1137G4.4, RP11-1217F2.22, RP11-20I20.1, RP11-257K9.8, RP11-265D19.6, RP11-341D18.2, RP11-347H15.5, RP11-402P6.12, RP11-402P6.15, RP11-409C19.2, RP11-432M8.17, RP11-544M22.13, RP11-554D14.4, RP11-561N12.2, RP11-88I21.1, RP3-454G6.2, RP5-928E24.4, RPF1, RPS13, RPSAP3, RRM2, RSPH10B, SERTAD1, SERTAD3, SIAH1,
SLC35E4, SLC6A5, SNAI1, SNAI1P1, SNAPC2, SNUPN, SOX15, SPATA2, SPMAP2, SPMIP9, SSX2, SSX2B, SSX4, SSX4B, SSX6P, STK32B, TAF4B, TAF5, TAFA3, TAS1R1, TBPL1, TCF24, TENT4B, TEX19, TGS1,
THAP11, TIMM8A, TMEM92, TOPAZ1, TOPORS, TOR1B, TP53TG3B, TP53TG3D, TPRX1, TPRX2, TPTE, TRIM43, TRIM51BP, TRIM53AP, TRIM60, TRIM61, TRIM75, TSPYL6, TTC9C, UBE2C, UQCC4, USP7, VN2R19P, YPEL2, YRDC,
YY1, ZAR1, ZIM3, ZNF280A, ZNF296, ZNF394, ZNF479, ZNF534, ZNF581, ZNF597, ZNF668, ZNF689, ZNF705D, ZNF705G, ZNF716, ZNF723, ZNF728, ZNF735, ZNF736P9Y, ZNF830, ZP4, ZSCAN4, ZSCAN5B, ZSCAN5C
